Organism: Homo sapiens
Source: miEAA, miRWalk GO mature

microRNAs (12):
hsa-miR-1-3p, hsa-miR-124-3p, hsa-miR-125b-5p, hsa-miR-16-5p, hsa-miR-183-5p, hsa-miR-193b-3p, hsa-miR-24-3p, hsa-miR-26b-5p, hsa-miR-320a-3p, hsa-miR-330-3p, hsa-miR-363-3p, hsa-miR-500a-5p

microRNA set: GO0071208 histone pre mrna dcp binding
